Relations of Homo sapiens RAB8B in MSigDB transcription factor motif sets, through Pathway Commons

RAB8B has its expression controlled by LEF1; NF1; POU3F2; SPI1; STAT1; YY1; ZEB1.